Apoptosis R-HSA-109581
Homo sapiens, Enrichr library Reactome 2022

Set type: genes taking part in a curated pathway
Resource: https://reactome.org/download-data

Genes (178):
ACIN1, ADD1, AKT1, AKT2, AKT3, APAF1, APIP, APPL1, ARHGAP10, AVEN, BAD, BAK1, BAX, BBC3, BCAP31, BCL2, BCL2L1, BCL2L11, BID, BIRC2, BMF, BMX, C1QBP, CARD8, CASP3,
CASP6, CASP7, CASP8, CASP9, CDKN2A, CFLAR, CLSPN, CTNNB1, CYCS, DAPK1, DAPK2, DAPK3, DBNL, DCC, DFFA, DFFB, DIABLO, DNM1L, DSG1, DSG2, DSG3, DSPP, DYNLL1, DYNLL2, E2F1,
FADD, FASLG, FASN, FNTA, FZR1, GAS2, GSDMD, GSDME, GSN, GZMB, H1-0, H1-1, H1-2, H1-3, H1-4, H1-5, HMGB1, HMGB2, KPNA1, KPNB1, LMNA, LMNB1, LY96, MAGED1, MAPK1,
MAPK3, MAPK8, MAPT, MED12, NDUFA2, NMT1, OCLN, OMA1, PKN2, PKP1, PLEC, PMAIP1, PPP1R13B, PPP3CC, PPP3R1, PRKCD, PRKCQ, PROC, PSMA1, PSMA2, PSMA3, PSMA4, PSMA5, PSMA6, PSMA7,
PSMA8, PSMB1, PSMB10, PSMB11, PSMB2, PSMB3, PSMB4, PSMB5, PSMB6, PSMB7, PSMB8, PSMB9, PSMC1, PSMC2, PSMC3, PSMC4, PSMC5, PSMC6, PSMD10, PSMD11, PSMD12, PSMD13, PSMD14, PSMD2, PSMD3,
PSMD4, PSMD5, PSMD6, PSMD7, PSMD8, PSMD9, PSME1, PSME2, PSME3, PSME4, PSMF1, PTK2, REXO2, RIPK1, ROCK1, RPS27A, SATB1, SEM1, SEPTIN4, SPTAN1, STAT3, STK24, STK26, TANK, TFDP1,
TFDP2, TICAM1, TJP1, TJP2, TLR4, TMED7-TICAM2, TNFRSF10A, TNFRSF10B, TNFSF10, TP53, TP53BP2, TP63, TP73, TRADD, UACA, UBA52, UBB, UBC, UNC5A, UNC5B, VIM, XIAP, YWHAB, YWHAE, YWHAG,
YWHAH, YWHAQ, YWHAZ
